Organism: Drosophila melanogaster
Source: Alliance of Genome Resources disease annotations
Evidence codes: IEA electronic annotation

Associated genes (1):
- Cap-D2 (CAP-D2 condensin subunit): implicated via orthology, IEA based on NCAPD2 (Hsa)

Disease: primary autosomal recessive microcephaly 21
A primary autosomal recessive microcephaly that has material basis in homozygous mutation in the NCAPD2 gene on chromosome 12p13.
Identifier: DOID:0051032
Synonyms: MCPH21
Parent terms: is a autosomal recessive primary microcephaly
